# Ophthalmoplegia, Progressive Supranuclear

Organism: Homo sapiens
Source: DisGeNET, all sources
Class: Disease or Syndrome

Score 0.3 or more (6):
- MAPT (microtubule associated protein tau)
- MOBP (myelin associated oligodendrocyte basic protein)
- SRSF2 (serine and arginine rich splicing factor 2)
- TRA2B (transformer 2 beta homolog)
- EIF2AK3 (eukaryotic translation initiation factor 2 alpha kinase 3)
- STX6 (syntaxin 6)

UMLS: C4551862
